PMC9445070-41419 2022 5219 MOESM7 ESM.xlsx-E3 Ligases Related To PAX5-Unnamed 1 PAX5
Homo sapiens, Enrichr library Rummagene transcription factors

Study: PMC9445070
Set type: gene sets mined from supplementary tables of open-access papers
Resource: https://rummagene.com/

Genes (10):
UHRF2 ARIH2 MYCBP2 LITAF MNAT1 ZMYND11 ZMIZ1 PRKN SYVN1 RBX1
